microRNA set: GUUUCAG
Species: Gallus gallus
Database: miEAA, miRBase Seed family mature

microRNAs (1):
- gga-miR-6617-3p
